Organism: Homo sapiens
Source: ChEA3 tissue library, ovary
Content: genes co-expressed with the factor in samples of this tissue

Co-expressed genes (300):
C1orf116 MAL RAB19 CLDN1 DAAM1 WDR5B TMEM139 FGFBP1 GRHL1 BAG5 RLN2 ADGRF1 KRT19 IFT57 TIMMDC1 ZSCAN16 KLK6 HES1 RP11-20I20.1 ESRP1 MORN4 RP11-811O14.1 ADRA1B KIAA0040 THAP12P8
BPGM ANXA11 VGLL1 SCNN1A CLDN7 PSME1 RP11-62H7.3 BSPRY RALGPS2 NTF3 IMMP2L ATP5PF SPINT2 STYXL1 CD9 LCN2 RP11-173G21.1 GJB6 MAL2 MFHAS1 NOP56P3 SDAD1P1 INAVA BEX4 GPR87
JRKL MID1 HOXA4 VAMP8 AC002310.10 OSR2 CYP24A1 SLC29A3 DRC7 RP5-994D16.11 SLC48A1 TTC9 RPS27P29 B3GNT3 ANXA3 HM13 CLDN16 UBE2L4 PARP9 ARK2N SPON1 C1orf74 JDP2 CDH3 ELF3
TRBV5-6 DTX3L RP1-308E4.1 HSPE1P27 YPEL2 AC002075.4 ERP27 RPLP2P1 TRIM29 MGAT4EP SFR1P1 RP11-158D2.1 RPL12P21 RP1-140K8.2 KRT17P3 MIX23P5 RP11-179A10.2 VN2R3P RP11-336N8.2 GRAMD2A SETP7 EBAG9P1 CACNG4 CTTNBP2 AC007064.22
FDPSP4 MPZL3 CICP2 RP11-679I18.4 TAF9BP2 RP11-646E18.3 RP11-252I14.1 AP1M2 KLRG2 SAP18P2 CTA-326K9.1 MGST3 RP11-262M14.2 F11R RP11-609L23.2 SPINT1 CDCA4P1 RPS27P23 RPS7P12 CTD-2122P11.1 CDS1 ATOH7 ZNF185 UMPS PJA1
S100A10 AC108059.4 GSTT4 RPL23AP80 MAB21L4 RP5-849H19.2 RP11-417N10.5 OR2V1 RBMXP4 SRP14 DNAJC19P8 SLC19A4P KLK5 RP11-397J20.1 CMTM7 TATDN2P1 LAMA3 RP11-193H5.8 TRAV39 SCEL EPCAM KRT8P3 AC093106.6 OR5P4P MET
APOOL RP11-87O11.1 AC005086.2 SEM1 SETP1 OR4A11P TMC4 THRB RP11-255B23.1 YPEL5 GJB3 CTSV SNRPD3 HNRNPA3P1 RPL29P12 NCOR1P1 PPCS SAA2-SAA4 RP11-419M24.1 NPM1P22 ACRBP LYPD1 NT5C2 KRTAP5-4 KLF5
CCNG2 CA6 CTD-2535L24.2 CA2 CD8B2 MPV17 ILDR1 TMEM125 BEX2 SLC44A2 BTN3A2 NDUFA5 NMI RP11-534L20.4 KLK9 RAD1P1 MKRN1 RP11-430C1.2 CLIC5 STOX2 KCNE2 RP11-123N4.4 MIX23 MRFAP1L1 FAM107A
GSTP1 PIP4K2C SNRPB2 GRHL2 CBX5P1 RP11-393I2.2 OR4N1P NRCAM NEDD8 SLC25A5P7 BANK1 FRA10AC1 SERPINB13 PELI1 ANAPC16 RP11-341D18.5 PIN4 BHLHE41 SFTA2 PCDHGB4 KPNA7 CTD-3141N22.1 TACSTD2 NBDY CDH1
SLAMF9 RGCC HNRNPDLP2 STMP1 TSTD1 NETO1 PSME2 MGST2 RGS6 FAM162A EMX2 CCDC121 IRF6 GPR141 TRMO ST6GALNAC2 PPL CLDN6 SHROOM3 NME5 RPSAP9 SLAMF7 GJB2 RHEBP2 NAA20
HMGN1P9 COX17 TSPAN1 RP11-30L15.4 SERTAD3 RTF2 RPL7P10 RNF181 SGPL1 BIK EAPP CLCF1 DYNLRB1 PSMD8 OVOL2 UPK1B C11orf52 AC015688.3 RAB3D CLMN SLC49A4 CPVL ALPP GPR39 TINAGL1
SH3YL1 RP11-475I24.1 DLG3 TTC17 ERG28 RP1-172H20.4 RNF212 GALNT3 TMEM267 CTRL TATDN2P3 XKR3 PERP PNRC2P1 PSMB9 MRPL33 AC093899.3 UBE2E2 OCIAD2 SVIL CTD-2503O16.1 TFG IGBP1 NMU ZAR1L

Transcription factor: ZBED2 (zinc finger BED-type containing 2)
